microRNA set: mir-3543
Organism: Rattus norvegicus
Source: miEAA, miRBase Family precursor

microRNAs (2):
rno-mir-3543-1 rno-mir-3543-2
